Phenotype: resistance to chemicals: decreased (berberine)
Species: Candida albicans SC5314
Database: Candida Genome Database phenotype annotations
Parent terms: is a resistance to chemicals: decreased

Genes whose perturbation gives this phenotype (2):
- MDR1 (Mdr1p): overexpression, homozygous diploid, classical genetics, overexpression of Mdr1p appears to cause influx of berberine that leads to mitochondrial dysfunction PMID:36654399
- CDR2 (Cdr2p): null, homozygous diploid, classical genetics PMID:24060867
